Organism: Homo sapiens
Source: Enrichr library DisGeNET
Set type: genes associated with a disease
Resource: https://www.disgenet.org

Genes (965):
MARCHF10, SEPTIN9, A2M, ABCA1, ABCA4, ABCB1, ABCC1, ABCC9, ABCG1, ABCG5, ABCG8, ABO, ABRAXAS2, ACE, ACE2, ACHE, ACSS1, ACTA2, ACVR1B, ADAM17, ADAM8, ADAMTS1, ADAMTS13, ADAMTS7, ADD1,
ADH1B, ADH1C, ADH5, ADIPOQ, ADIPOR1, ADIPOR2, ADM, ADORA1, ADORA3, ADRA2B, ADRB1, ADRB2, ADRB3, AGER, AGT, AGTR1, AGTR2, AHSG, AIMP1, AIRE, AK1, AKR1A1, AKT1, AKT1S1, ALB,
ALDH2, ALMS1, ALOX15, ALOX5, ALOX5AP, AMPD1, ANG, ANGPT1, ANGPT2, ANGPTL4, ANK2, ANP32B, ANXA5, AP3D1, APEX1, APOA1, APOA2, APOA4, APOA5, APOB, APOC1, APOC3, APOD, APOE, APOH,
APOL1, AR, ARC, ARG1, ARHGEF26, ARHGEF7, ARSA, ARVCF, ASCC1, ATG7, ATL1, ATM, ATN1, ATOH1, ATP10D, ATP2B1, ATP5PF, ATR, ATXN2, AVPR1A, B3GNT2, BAG3, BAX, BCAS3, BCL2,
BCL2L1, BDKRB1, BDKRB2, BDNF, BECN1, BEST1, BGN, BIN1, BIRC5, BMAL1, BMI1, BMP6, BMS1, BNIP3, BPI, BRAP, BRCA1, BRINP3, BTN2A1, C2, C20orf181, C3, C4B, C7, C8A,
C8B, CA3, CACYBP, CAD, CALR, CARD8, CARF, CASP1, CASP3, CASP7, CASP8, CASR, CAST, CAT, CAV1, CAV3, CBS, CCL11, CCL2, CCL5, CCN2, CCNA2, CCND1, CCR2, CCR3,
CCR5, CCT2, CCT7, CD14, CD151, CD163, CD28, CD34, CD36, CD40, CD40LG, CD59, CD93, CDC73, CDCP1, CDH13, CDKN1A, CDKN1B, CDKN1C, CDKN2A, CDKN2B, CDKN2B-AS1, CDR1, CEACAM1, CECR,
CELF4, CEP19, CETP, CFH, CFL1, CHAT, CHDH, CHI3L1, CHRM3, CHRNA4, CHRNA5, CIITA, CKB, CKM, CLDN5, CLEC16A, CMA1, CNR2, COL13A1, COL1A1, COL3A1, COL4A1, COL4A2, COL5A2, COMMD7,
COMT, CP, CPB2, CPLX2, CPSF4, CREB1, CREG1, CREM, CRP, CSF2, CSF3, CSNK2A1, CSNK2B, CST2, CST3, CST5, CST6, CTSB, CTSD, CTSG, CUL9, CX3CL1, CX3CR1, CXCL10, CXCL12,
CXCL6, CXCL8, CXCR1, CXCR2, CXCR4, CXCR5, CYBA, CYBB, CYP11B1, CYP11B2, CYP17A1, CYP1A1, CYP1A2, CYP1B1, CYP27A1, CYP2B6, CYP2C19, CYP2C8, CYP2C9, CYP2D6, CYP2J2, CYP2R1, CYP3A4, CYP4A11, CYP4F2,
CYP4F3, DAB2, DAB2IP, DAG1, DCN, DDAH1, DDAH2, DDIT3, DDX39A, DDX39B, DECR1, DERL3, DES, DGCR2, DGKZ, DIDO1, DIO3, DIPK2A, DISC1, DLK1, DNAH8, DNAJC6, DNASE1, DNTT, DOT1L,
DPP4, DRD1, DVL1, E2F1, E2F4, EAF2, EARS2, EDN1, EDN2, EDNRA, EDNRB, EEF1A2, EGLN1, EGLN3, EGR1, EIF2AK1, ELANE, ELN, ELOVL2, ELOVL4, ELOVL5, EMC8, ENG, ENO1, ENPP1,
ENTPD1, EPAS1, EPHX1, EPO, EPOR, EPRS1, ERBB4, ERGIC1, ESR1, ESR2, F10, F11, F13A1, F13B, F2, F2R, F2RL1, F3, F5, F7, F9, FABP2, FABP3, FABP4, FADS2,
FAIM2, FAP, FAS, FCAR, FCGR3A, FCGR3B, FCN1, FCN2, FCN3, FEM1A, FES, FGA, FGB, FGF2, FGFR3, FGG, FIS1, FLT1, FN1, FOLH1, FOXD3, FOXO1, FOXO3, FOXO4, FSD1,
FSD1L, FSTL1, FTO, FXN, FZD2, G6PD, GABPA, GARS1, GATA4, GCG, GCKR, GCLC, GCLM, GDE1, GDF1, GDF15, GFAP, GFPT2, GGCX, GGT1, GH1, GHRH, GHRL, GHS, GHSR,
GIP, GJA1, GJA4, GLA, GLI3, GNAS-AS1, GNB3, GNE, GOLGA4, GP1BA, GP6, GPER1, GPR160, GPR162, GPR17, GPT, GPX1, GRK2, GRK4, GSK3B, GSN, GSR, GSTM1, GSTM2, GSTP1,
GSTT1, GUCY1A1, GYS1, HADH, HAMP, HBEGF, HFE, HGF, HHIPL1, HIC1, HIF1A, HLA-B, HLA-C, HLA-DPB2, HMGB1, HMGB2, HMGCR, HMOX1, HNF1A, HNRNPUL1, HP, HPGDS, HPSE, HPSE2, HRG,
HSD11B2, HSPA4, HSPA5, HSPB1, HSPB2, HSPB3, HSPD1, HTR1D, HTR2A, ICAM1, ID2, IFNA2, IFNG, IFNGR2, IGF1, IGF1R, IGF2, IGF2R, IL10, IL11, IL12B, IL17A, IL18, IL1A, IL1B,
IL1RN, IL23R, IL4, IL4R, IL6, IL6R, IL6ST, ILF3, INHBA, INHBE, INS, INSIG2, IRF5, IRF6, ITGA1, ITGA2, ITGA2B, ITGA3, ITGA6, ITGAM, ITGB1, ITGB3, ITIH3, ITPK1, IVD,
JAK2, JCAD, JPH3, JTB, KCNA3, KCNE2, KCNJ11, KCNJ2, KCNK2, KCNMA1, KCNQ1, KCNQ1OT1, KIF28P, KIF2C, KIF6, KIT, KLF4, KLK1, KLK4, KMT2A, KNG1, KRT16, LAMA3, LAMC2, LAMP2,
LARGE2, LBP, LCAT, LCN2, LCP1, LCT, LDHA, LDLR, LDLRAP1, LGALS2, LIF, LIFR, LILRB1, LINC02908, LIPA, LIPC, LIPG, LMNA, LPA, LPL, LRP1, LRP8, LRPAP1, LRPPRC, LRRFIP1,
LTA, LTA4H, LTB, LTBP2, LTC4S, LZTR1, MALAT1, MAP1LC3A, MAP2K6, MAP2K7, MAP3K5, MAPK1, MAPK3, MAPK8, MAPKAP1, MAPT, MAT2B, MB, MBL2, MBNL1, MCCC2, MDH2, MDK, MDM2, MEF2A,
MEF2C, MEFV, MERTK, MET, MFN2, MGP, MIA, MIA3, MIAT, MICA, MIF, MIR100, MIR106B, MIR122, MIR126, MIR150, MIR151A, MIR155, MIR15B, MIR17, MIR197, MIR208A, MIR21, MIR210, MIR223,
MIR23A, MIR30B, MIR325, MIR34A, MIR34C, MIR499A, MIR93, MLX, MMP1, MMP12, MMP13, MMP14, MMP2, MMP3, MMP9, MMRN1, MOK, MPL, MPO, MPZL2, MRAS, MSRA, MST1, MT-CO1, MT-CO2,
MT-ND2, MTHFD1L, MTHFR, MTOR, MTR, MTTP, MVP, MYDGF, MYH6, MYH7, MYH9, MYLK, NAMPT, NANOS3, NCOR2, NDST1, NDUFA2, NEIL3, NES, NFE2L2, NFKB1, NFKBIA, NFKBIL1, NGF, NLRP3,
NOA1, NOS1, NOS2, NOS3, NOTCH3, NOX4, NOX5, NPPA, NPPB, NPPC, NPR1, NPR3, NPY, NR1I2, NR2E3, NR3C1, NR3C2, NRG1, NRG3, NRIP1, NRP1, NTN1, NTRK2, NUCB2, NUP210,
OGA, OGFOD1, OGG1, OGN, OLR1, OPA1, OPRD1, OPRK1, OR10A4, OSGIN1, OSM, P2RY12, P2RY2, P4HB, PALLD, PAPPA, PARP1, PC, PCSK1, PCSK2, PCSK9, PDE3A, PDE5A, PDE8B, PDGFA,
PDGFD, PDX1, PDZD2, PEBP1, PECAM1, PER3, PGF, PGR-AS1, PHACTR1, PI3, PIGQ, PIK3C2G, PIK3CA, PIK3CB, PIK3CD, PIK3CG, PITRM1, PKD1, PLA1A, PLA2G1B, PLA2G2A, PLA2G3, PLA2G4A, PLA2G6, PLA2G7,
PLAT, PLAU, PLAUR, PLB1, PLCB1, PLCB3, PLCL2, PLG, PLN, PLPP3, PML, PNMT, POM121L9P, PON1, PON2, POSTN, POU2F3, PPARA, PPARG, PPARGC1A, PPP1R1A, PPP1R42, PRH1, PRH2, PRKCE,
PROCR, PROM1, PROS1, PSMA6, PSMB4, PTEN, PTGER2, PTGER4, PTGIS, PTGS1, PTGS2, PTN, PTPRA, PTPRC, PTPRN2, PTX3, PVALB, QKI, QTGAL, RAD50, RAMP1, RANBP1, RAPGEF5, RCAN1, REG1A,
REM1, REN, RENBP, RETN, RGS12, RHOA, RIPK1, RIPK3, RLN2, RMC1, RMDN1, RMDN2, RMDN3, RNF13, ROS1, RPS6KB1, RPSA, RUNX1T1, RYR3, S100A1, S100A9, S100B, SAFB, SARS2, SBF1,
SCAP, SCARB1, SCG2, SCN5A, SDC1, SDC4, SELE, SELL, SELP, SELPLG, SEMA3F, SENP1, SERPINA3, SERPINA4, SERPINA5, SERPINB2, SERPINC1, SERPIND1, SERPINE1, SERPINF2, SETD2, SF3A2, SFRP2, SH2B1, SH2B3,
SHBG, SHH, SIAH2, SIRPA, SIRT1, SIRT3, SLC24A5, SLC26A4, SLC27A1, SLC27A6, SLC2A6, SLC2A9, SLC33A1, SLC52A1, SLC5A5, SLC67A1, SLC6A4, SLC7A8, SLC7A9, SLCO1B1, SLPI, SMAD1, SMAD2, SMAD3, SMAD4,
SMARCA4, SMG6, SOAT1, SOCS1, SOCS3, SOD1, SOD2, SOD3, SORCS2, SORT1, SP1, SP3, SPARC, SPP1, SPTBN4, SPTBN5, SREBF2, ST6GALNAC1, STAT3, STXBP2, SVEP1, SWAP70, SYBU, TAF4, TAFAZZIN,
TARID, TAS2R50, TBX20, TBX3, TBX5, TBXA2R, TCF25, TCFL5, TCHP, TDRKH, TEAD1, TEK, TENM2, TENM3, TET2, TFAM, TFF1, TFPI, TGFB1, TGFB2, TGFBR1, TGFBR2, THAP5, THBD, THBS1,
THBS2, THBS4, THPO, TIMP1, TIMP2, TIMP3, TIMP4, TIPARP, TLR2, TLR4, TM6SF2, TM7SF2, TMSB4X, TNC, TNF, TNFAIP6, TNFRSF11B, TNFRSF12A, TNFRSF14, TNFRSF1A, TNFRSF1B, TNFRSF4, TNFSF11, TNFSF13, TNFSF4,
TNNI3, TNNI3K, TNNT2, TP53, TP53COR1, TP73, TPD52, TRAPPC9, TREM1, TRIB1, TRIB3, TRPA1, TRPC3, TRPC4, TSPAN10, TSPAN9, TSPO, TTN, TTPA, TTR, TUBGCP2, TXN, TXN2, TXNRD1, TXNRD2,
TXNRD3, UBD, UCP2, UGGT2, UGT1A1, UHRF1, USP7, UTS2, UTS2R, VAMP8, VCAM1, VCAN, VDAC1, VDAC2, VDR, VEGFA, VEGFB, VLDLR, VOPP1, VPS51, VWF, WARS1, WARS2, WDR12, WNK2,
WNT11, WRN, XBP1, XRCC1, YAP1, YBX1, YTHDF3, YWHAZ, YY1AP1, ZC3H12A, ZC3H3, ZC3HC1, ZNF202, ZNF536, ZNF627

Set: Myocardial Infarction
